Organism: Homo sapiens
Source: Harmonizome
Gene-disease associations sourced from curated repositories, GWAS catalogues, animal models and the scientific literature

B3GAT1, BPI, CXCL8, KLRG1, WDHD1 (Infectious Enteritis)
F10, F13A1, F13B, F2, SERPINF2 (Abnormal Umbilical Stump Bleeding; Abnormal bleeding of the umbilical stump following separation of the cord at approximately 7-10 days after birth. (Human Phenotype Ontology, HP_0011884))
SCGB1A1 (Chronic Pulmonary Insufficiency Of Prematurity)
DSPP, FGF3, GALNT3 (Dental Pulp Stone)
WNT10A (Succedaneous Teeth, Agenesis Of)
FLT4, PKD2L1 (Moral Injury)
MYH11 (Small Intestinal Sarcoma; A sarcoma and malignant tumor of small intestine that is located_in the small intestine. (Human Disease Ontology, DOID_5272))
ANKRD17, GABRP, IRAK3, ITGAL, KIF6, TSHR (Dental Caries Of Smooth Surface)
CADM1 (Mast Cell Aggregation)
PPARG (Carotid Intimal Medial Thickness 1)
ERBB2 (Prostate Basal Cell Carcinoma)
HOXA11, LOX (Pelvic Prolapse)
BRCA1, BRCA2 (Contralateral Breast Carcinoma)
CCS, FGF2, HIF1A, LOX, PTGS2, SERPINE1 (Abdominal Adhesions)
CYP21A2 (Simple Virilizing 21-Hydroxylase Deficiency)
FGFR3, MSH2, MSH6, TP53 (Ureter Carcinoma; An ureter cancer that is located_in the ureter. (Human Disease Ontology, DOID_4939))
ADRB2, CYSLTR1, ITGA4, RSAD2 (Respiratory Tract Infection Viral)
MPO (Dysenteric Diarrhea)
ICAM1, NLRP3, PLA2G1B, PLB1, YWHAZ (Gouty Nephropathy)
ARHGAP31, RIPK4, TBX3 (Hymen, Imperforate)
SLN (Calorie Overload)
ELMO2 (Vascular Malformation, Primary Intraosseous)
EIF4A3 (Tibial Deviation Of Toes)
CDKN2A (Anal Lsil)
UCP1 (Suprascapular Nerve Compression)
ARSD (Parachute Malformation Of Mitral Valve)
ADA, CHD7, DCLRE1C, FOXN1, NKX2-6, TBX2 (Congenital Absence Of Thymus)
IL22, RMDN1, RMDN2, RMDN3, SIRT1, SYBU (Intercritical Gout)
AK2, GFI1 (Reticular Dysgenesis; A severe combined immunodeficiency that is the most severe form of SCID and is caused by mutations in the gene encoding mitochondrial adenylate kinase 2. It is characterized by congenital agranulocytosis, lymphopenia, and lymphoid and thymic hypoplasia with absent cellular and humoral immunity functions. (Human Disease Ontology, DOID_0060020))
ABCA4, ELOVL4, IMPG1, RPE (Stargardt Disease 3)

Collection: DisGeNET Gene-Disease Associations
